# autosomal recessive hyaline body myopathy

Organism: Mus musculus
Source: Alliance of Genome Resources disease annotations
Evidence codes: IEA electronic annotation

A hyaline body myopathy that has material basis in compound heterozygous or homozygous mutation in MYH7 on 14q11.2.

Associated genes (1):
- Myh7 (myosin, heavy polypeptide 7, cardiac muscle, beta): implicated via orthology, IEA based on MYH7 (Hsa)

Identifier: DOID:0111268
Synonyms: autosomal recessive myosin storage congenital myopathy 7B; autosomal recessive myosin storage myopathy; CMYO7B; CMYP7B; congenital myopathy 7B; MSMB
Parent terms: is a autosomal recessive disease; is a hyaline body myopathy
